# myopia

Organism: Homo sapiens
Source: Harmonizome dataset GeneRIF Biological Term Annotations
Set type: biological term
Association: gene-biological term associations from literature-supported statements describing functions of genes
Measurement: association by literature curation

A refractive error in which rays of light entering the EYE parallel to the optic axis are brought to a focus in front of the RETINA when accommodation (ACCOMMODATION, OCULAR) is relaxed. This results from an overly curved CORNEA or from the eyeball being too long from front to back. It is also called nearsightedness. (Experimental Factor Ontology, EFO_0003927)

Genes (83):
ADAMTS18, NYX, GJD2, MYP10, P3H2, MET, PRIMPOL, MMP2, BFSP2, GRM6, RARA, IGF1, ADAMTS10, TIMP3, TEX28, LAMA1, CHRM3, MMP3, FGF2, COL18A1, COL1A1, TGFB1, VDR, TGFB2, IGFBP3,
CRYBA4, MYP3, GC, COL2A1, MIR100HG, PLOD1, HGF, OPA1, CHRM1, TTR, CFH, OPTC, ZEB2, MYP12, FGF10, MYP13, SLITRK6, MYP1, MMP1, SERPINF1, ACTC1, FBN1, SCO2, MYOC, TGIF1,
EGR1, LUM, TIMP1, MYP2, LPIN2, CTSH, COL11A1, CTNND2, UMODL1, PAX6, MYP11, COL9A2, ADORA2A, RARB, BMP2K, LRPAP1, MMP10, SERPINI2, EPYC, RASGRF1, CENPI, ARMS2, VIPR2, MYP15, RDH8,
ZIC2, ADAMTS17, MMP9, IGFBP4, TIMP2, SLC39A5, ZNF644, BLID
